Gene set: Hyper-IgM syndrome type 3 ORPHA:101090
Species: Homo sapiens
Database: Enrichr library Orphanet Augmented 2021
Set type: genes associated with a disease
Resource: http://www.orphadata.org/

Genes (101):
ABI3, ACP5, ADPRH, ALOX5, APOBEC3G, APOL1, APOL3, BCL2A1, BIRC3, BTK, CARD11, CARD16, CASP1, CCDC69, CCL3, CCL4, CCL4L2, CCRL2, CD1C, CD40, CD48, CD52, CD53, CD68, CD74,
CD79B, CD86, CSF2RB, CTSS, CXCL10, CYTH4, EBI3, EPSTI1, FCER1G, FCER2, FCGR2B, FGD2, FGR, GIMAP8, GNGT2, GPSM3, HCK, HCLS1, HVCN1, IDO1, IFI30, IGHM, IGKC, IL10RA, IRAK3,
IRF2, IRF8, ITGB2, LAPTM5, LGALS9, LILRB1, LILRB2, LSP1, LY75, LY86, LY96, LYN, MNDA, MPEG1, MS4A1, MX1, NAPSB, NCF1, NCF1B, NCF1C, NCF2, NCF4, OAS2, PLEK, PSMB8,
PSMB9, PTAFR, RAC2, RIPK3, RNASE6, RTP4, SERPINB9, SLAMF1, SLAMF7, SLC15A3, SLC7A7, SP140, SPI1, SRGN, STAT6, TAP1, TFEC, THEMIS2, TLR1, TLR7, TMEM273, TNFRSF14, TNFRSF1B, TYMP, TYROBP,
WDFY4
